Organism: Caenorhabditis elegans
Source: Gene Ontology annotations
Aspect: molecular function
Evidence codes: IPI physical interaction

Genes annotated directly (1):
- hpl-2 (Chromobox protein homolog hpl-2): enables, IPI with UniProtKB:P08898 PMID:23028351

GO term: histone H3K9me2/3 reader activity
A histone reader that recognizes a histone H3 trimethylated at lysine 9. In some organisms, there is only H3K9me2, not H3K9me3, but this modification is recognized by homologous readers.
Identifier: GO:0062072
Parent terms: is a histone H3 reader activity
